Malignant melanoma
Homo sapiens, miEAA, MNDR precursor

microRNAs (61):
hsa-let-7b hsa-mir-10b hsa-mir-126 hsa-mir-136 hsa-mir-137 hsa-mir-141 hsa-mir-143 hsa-mir-146a hsa-mir-146b hsa-mir-150 hsa-mir-155 hsa-mir-15b hsa-mir-17 hsa-mir-182 hsa-mir-184 hsa-mir-185 hsa-mir-186 hsa-mir-18a hsa-mir-18b hsa-mir-193b hsa-mir-200a hsa-mir-200b hsa-mir-200c hsa-mir-203a hsa-mir-204
hsa-mir-205 hsa-mir-206 hsa-mir-20a hsa-mir-21 hsa-mir-211 hsa-mir-214 hsa-mir-216b hsa-mir-221 hsa-mir-222 hsa-mir-25 hsa-mir-26a-1 hsa-mir-31 hsa-mir-326 hsa-mir-331 hsa-mir-33a hsa-mir-33b hsa-mir-342 hsa-mir-34a hsa-mir-34c hsa-mir-370 hsa-mir-376a-1 hsa-mir-376c hsa-mir-425 hsa-mir-429 hsa-mir-493
hsa-mir-495 hsa-mir-519d hsa-mir-573 hsa-mir-605 hsa-mir-610 hsa-mir-612 hsa-mir-625 hsa-mir-638 hsa-mir-767 hsa-mir-9-1 hsa-mir-98
